Organism: Drosophila melanogaster
Source: Alliance of Genome Resources curated wild-type expression

Genes expressed here (4):
- insc (inscuteable): (embryonic stage 15, RNA in situ) PMID:11285234; (embryonic stage 10, RNA in situ) PMID:11285234; 19 more
- ball (ballchen): (late third instar larval stage, immunohistochemistry) PMID:25190057
- SoxN (SoxNeuro): (third instar larval stage, immunohistochemistry) PMID:11731252
- Ube3a (Ubiquitin protein ligase E3A): (third instar larval stage, in situ reporter) PMID:18701717

Further genes annotated to more specific terms (18):
- abd-A
- Abd-B
- Antp (Antennapedia)
- dpn (deadpan)
- dsx (doublesex)
- ems (empty spiracles)
- exd (extradenticle)
- gsb (gooseberry)
- gsb-n (gooseberry-neuro)
- ham (hamlet)
- hb (hunchback)
- hkb (huckebein)
- hth (homothorax)
- Kr (Kruppel)
- lbe (ladybird early)
- nub (nubbin)
- Ubx (Ultrabithorax)
- zfh2 (Zn finger homeodomain 2)

Structure: abdominal neuroblast
Any neuroblast (FBbt:00005146) that is part of some abdominal segment (FBbt:00000021).
Identifier: FBbt:00003584
Parent terms: is a neuroblast of ventral nervous system; part of abdominal segment
Child terms with annotated genes: abdominal neuroblast NB5-6 (10); abdominal neuroblast NB3-5 (5); abdominal neuroblast NB5-3 (4); abdominal neuroblast NB5-2 (3); terminal neuroblast (1); anterior abdominal neuroblast (1)
